peroxisomal part (GO:0044439)
Drosophila melanogaster, FlyEnrichr library GO Cellular Component 2018

Set type: genes annotated to a Gene Ontology cellular component

Genes (17):
Abcd1, Abcd3, CG5065, Fis1, Gnpat, Hmgcr, Mpv17, Pex1, Pex10, Pex11, Pex13, Pex14, Pex16, Pex5, Pex6, PMP34, Topors
